Gene list: Fucosidosis
Species: Homo sapiens
Database: Enrichr library Rare Diseases AutoRIF ARCHS4 Predictions
Set type: genes associated with a disease
Resource: https://amp.pharm.mssm.edu/geneshot/

Genes (200):
ABCD1, ABHD12, ABR, ACP2, ACP5, ADA2, ADAP2, AMDHD2, AMPD3, AP1B1, APOC1, APOE, ARAP1, ARHGEF10L, ARHGEF11, ARL8A, ARPC1B, ARSA, ASAH1, ATP6AP1, ATP6V0C, ATP6V0D1, ATP6V1B2, BCAP31, BCL3,
C1QA, C1QC, C3AR1, C5AR1, CAPG, CCR1, CCR5, CCRL2, CD14, CD163, CD4, CD68, CD84, CEBPB, CH507-9B2.1, CHMP4B, CLCN7, CMKLR1, CREG1, CSF1R, CST3, CTSA, CTSB, CTSD, CTSH,
CTSL, CTSS, CTSZ, CXCL16, CYBA, CYBB, CYP27A1, DBNDD2, DPP7, EMILIN2, ENG, EPB41L3, ERMN, FAM20C, FCER1G, FCGRT, FERMT3, FLVCR2, FOLR2, FPR3, FTH1, FTL, FUCA1, GAA, GAK,
GAS7, GM2A, GNS, GPNMB, GPR84, GPX1, GRAMD4, GRINA, GRN, HAPLN2, HEXA, HEXB, HK3, HMOX1, ICAM1, IFI30, IFNGR2, IRF5, KCNAB2, KCNJ5-AS1, KCNK13, KIAA0930, LACC1, LACTB, LAMP1,
LAPTM5, LGALS9, LGMN, LHFPL2, LILRB2, LILRB4, LILRB5, LIPA, LMTK1, MAN2B1, MBP, MERTK, METRNL, MGAT1, MMP19, MMP9, MOG, MS4A4A, MS4A7, MSR1, MYO9B, NINJ1, NPC2, NPL, NR1H3,
NUCB1, OGFR, OSCAR, OSGIN1, PFKFB3, PI4K2A, PIK3R5, PILRA, PKD2L1, PLA2G7, PLAUR, PLD3, PLEKHM2, PLEKHO2, PSAP, RAB20, RAB5C, RAB7B, RASSF4, RELB, RNASE1, RNF130, RNH1, RP11-295K3.1, SDF4,
SDS, SELENOP, SEMA6B, SEPTIN4, SIGLEC1, SIGLEC9, SIRPA, SLAMF8, SLC15A3, SLC26A11, SLC36A1, SLC37A2, SLC43A2, SLC49A3, SLC7A7, SLC8B1, SLCO2B1, SPHK1, SPI1, SQOR, SRC, STAB1, TBC1D2, TBXAS1, TCIRG1,
TICAM1, TM4SF19, TMBIM1, TMEM127, TMEM144, TMEM51, TNFRSF14, TNFRSF1B, TNFSF13, TNS3, TOLLIP, TOM1, TPCN1, TPP1, TREM2, TRPM2, TSPAN4, TTYH2, TYMP, TYROBP, UNC93B1, USF2, VSIG4, WBP2, WDR81
